Set: Respiratory system_CT1_CAP1 general capillary gCap
Species: Homo sapiens
Database: Harmonizome dataset HuBMAP ASCT+B Annotations
Link: http://purl.obolibrary.org/obo/CL_4028002
Set type: cell type
Association: gene-cell type associations from curated genetic association studies
Measurement: association by various assays and literature curation

Genes (10):
- CLDN5 (claudin 5)
- PECAM1 (platelet and endothelial cell adhesion molecule 1)
- IL7R (interleukin 7 receptor)
- NOTCH4 (notch receptor 4)
- PLVAP (plasmalemma vesicle associated protein)
- CLEC14A (C-type lectin domain containing 14A)
- ECSCR (endothelial cell surface expressed chemotaxis and apoptosis regulator)
- APLNR (apelin receptor)
- DTL (denticleless E3 ubiquitin protein ligase adapter)
- GPIHBP1 (glycosylphosphatidylinositol anchored high density lipoprotein binding protein 1)
